Compound: TAMSULOSIN HYDROCHLORIDE
Species: Homo sapiens
Database: DSigDB
Evidence: PubChem bioassay activity

Targets (1):
- AR (androgen receptor): Potency 10.5909 uM; Ratio Potency (uM) 23.9145 uM
